Organism: Bos taurus
Source: Gene Ontology annotations
Aspect: cellular component
Evidence codes: IBA biological aspect of ancestor; IEA electronic annotation; ISS sequence or structural similarity

Genes annotated directly (5):
- DNAH11 (dynein axonemal heavy chain 11): is active in, IBA | located in, IEA
- RSPH10B (radial spoke head 10 homolog B (Chlamydomonas)): located in, IEA; ISS
- RSPH3 (radial spoke head 3): located in, ISS
- RSPH9 (radial spoke head component 9): located in, ISS
- SPEF1 (sperm flagellar 1): located in, ISS

Genes annotated directly: is active in, IBA (5):
DNAH3 DNAH14 DNAH6 DNAH2 DNAH7

Genes annotated directly: located in, IEA (16):
- AK8 (adenylate kinase 8)
- CETN2 (centrin 2)
- CFAP221 (cilia and flagella associated protein 221)
- CFAP43 (cilia and flagella associated protein 43)
- CFAP45 (cilia and flagella associated protein 45)
- CFAP52 (cilia and flagella associated protein 52)
- CROCC (ciliary rootlet coiled-coil, rootletin)
- DNAH5 (dynein axonemal heavy chain 5)
- DNAH8 (dynein axonemal heavy chain 8)
- DNAH9 (dynein axonemal heavy chain 9)
- DNAI1 (dynein axonemal intermediate chain 1)
- DNAI2 (dynein axonemal intermediate chain 2)
- ENKUR (enkurin, TRPC channel interacting protein)
- IQUB (IQ motif and ubiquitin domain containing)
- NME5 (NME/NM23 family member 5)
- ODAD4 (outer dynein arm docking complex subunit 4)

Further genes annotated to more specific terms (164):
RIBC1, SPAG6, CCDC181, RPGR, MNS1, CLPSL2, SEH1L, TEKT1, SLC26A3, RIBC2, CIBAR1, CETN1, SPACA3, SPEF2, SPMIP11, ADGB, EFHB, ROPN1, FSIP2, CATSPERT, SPMIP8, CFAP95, DEFB1, CFAP251, NME8,
SPACA5, ODF1, AKAP3, ATP1B3, CIMIP2C, ATP1A4, CATSPER4, DNAH12, TEKT4, ATP2B4, SPA17, CFAP126, CABYR, CFAP161, EFCAB6, GK2, CLXN, GARIN2, CFAP58, CATSPERE, NHERF1, NME7, PIERCE2, CATSPER3, SPAG16,
C15H11orf42, CBY1, RSPH6A, IL4I1, TEKTL1, AKAP4, CFAP53, CFAP77, CFAP68, SCNN1A, CCDC146, RHO, GABARAP, VPS13A, ADAM32, CALM2, LYZL6, TCP11, TACR1, CFAP141, VDAC2, TCTE1, KIF9, TUBB3, TEKT3,
CFAP61, DRC9, ZMYND12, CFAP210, SPATA19, TSSK3, SAXO4, RAP1A, PRKACA, LYZL4, SEPTIN7, CFAP90, CCDC42, KIF2A, CATSPERG, MORN5, CABS1, IFT27, SPMIP6, DRC8, CIMAP1A, TSSK4, SLC26A8, TUBA1A, EFHC2,
CATSPERD, CCDC172, AK7, IFT81, HYAL3, TUBB, SPMIP9, DYNLT4, CFAP107, LRRC23, CFAP69, LDHC, WBP2NL, IRGC, TSSK6, LOC522334, TACR3, LOC516442, SPACA9, DNAH1, ABHD2, EFHC1, EFCAB9, CFAP144, LRRC46,
TACR2, CCDC34, TEKT2, CUL3, TUBB1, CATSPER2, CFAP57, TUBB4B, CATSPER1, CFAP20, CATSPERH, TOMM20, ASB14, PSMA6, HVCN1, CIMIP2A, RSPH1, SEPTIN4, SPATA7, TUBB4A, DRC4, TPPP2, IFT172, PMFBP1, TTLL8,
SLC9B2, TEKTIP1, CFAP276, SPMIP10, TTC29, FSCB, DRC3, SPAG8, SAXO1, PACRG, ODF2, SEPTIN12, PIERCE1, TEKT5

GO term: 9+2 motile cilium
A motile cilium where the axoneme has a ring of nine outer microtubule doublets plus two central microtubules (and is therefore called a 9+2 axoneme).
Identifier: GO:0097729
Synonyms: motile 9+2 cilium
Parent terms: is a motile cilium
Child terms with annotated genes: sperm flagellum (181)
